Organism: Mus musculus
Source: Mouse Genome Informatics, Mammalian Phenotype annotations of single-gene genotypes

Genes whose perturbation gives this phenotype (2):
- Npr3 (natriuretic peptide receptor 3): Npr3<tm1Unc>/Npr3<tm1Unc> PMID:10377427; Npr3<kylb>/Npr3<kylb> PMID:27959934
- Fgfr3 (fibroblast growth factor receptor 3): Fgfr3<tm1Led>/Fgfr3<tm1Led> PMID:8601314

Phenotype: elongated vertebral body
increased length of the main cylindrical portion of the vertebra ventral to the vertebral canal
Identifier: MP:0004705
Synonyms: increased vertebral body length
Parent terms: is a abnormal vertebral body morphology
